Transcription factor: Snoo (Sno oncogene)
Species: Drosophila melanogaster
Database: TFLink, small- and large-scale evidence

Targets (81):
Mtl, Gmppa, Sqor, cu, Dpit47, RpLP0, CG8079, Pi3K21B, CG7148, Nopp140, RpS14b, RpS19a, CG43658, CG5953, CG9815, hdly, CG32767, vig2, Acadvl, mRpS23, RpL32, Atg2, CHMP2B, CG32767-RB, CG8788,
TTLL5, RpS10b, Fkbp14, for, prage, Atet, CG34126-RB, Hex-A, RpS14a, sp3, Gprk2, PNPase, RpS3A, RpL24, eIF2Bbeta, CG3552, mRpL41, Sk2, CG3437, Rok, Msr-110-RC, CG9737, CG33116, cpo, chif,
CG7130, PAN3, Nup37, CG10057, Ing5, CG8892, CG5611, alc, CG11844-RB, CG10355, CG12093, CG44286, l(2)k09913, yps, E23, CenG1A, CG7099, chas, CG18549, Tcs5, Dhdds, CG42327, Ugalt, CG34126, Hsp27,
CG1888, CG7943, CG4496, Msr-110, Ilp6, RpS27
